corpus striatum (part 2 of 6)
Mus musculus, Alliance of Genome Resources curated wild-type expression

Identifier: EMAPA:17549
Parent terms: part of telencephalon
Child terms with annotated genes: dorsal striatum (275); ventral striatum (97)
Aspect: anatomical structure

Genes expressed here, continued:
- Zfp773: (TS21, RNA in situ) PMID:15618518
- Eef1a2: (TS28, RT-PCR)
- Dusp9: (TS22, RNA in situ) PMID:14681479
- Cyp39a1: (TS22, RNA in situ) PMID:14681479
- Ptcd1: (TS27, RNA in situ) PMID:16033648; (TS21, RNA in situ) PMID:16033648
- Rtn2: (TS22, RNA in situ) PMID:14681479
- Pfkm: (TS22, RNA in situ) PMID:14681479
- Fgf9: (TS28, RT-PCR); (TS28, knock-in reporter) PMID:24194600
- Sv2a (synaptic vesicle glycoprotein 2a): (TS22, RNA in situ) PMID:14681479
- Bmp4: (TS28, knock-in reporter) PMID:24194600; (TS22, RNA in situ) PMID:14681479
- Stag1: (TS22, RNA in situ) PMID:14681479
- Siah1b: (TS22, RNA in situ) PMID:14681479
- Eml2: (TS28, knock-in reporter) PMID:24194600
- Dgkz: (TS22, RNA in situ) PMID:14681479
- Zscan21: (TS21, RNA in situ) PMID:15618518; (TS28, knock-in reporter) PMID:24194600
- Map3k12: (TS22, RNA in situ) PMID:14681479; (TS28, knock-in reporter) PMID:24194600
- Limk2: (TS23, RNA in situ) PMID:23519094; (TS21, RNA in situ) PMID:23519094
- Bdnf: (TS28, northern) PMID:16054725
- Scg3: (TS28, RT-PCR)
- Rars1: (TS22, RNA in situ) PMID:14681479
- Glrx3: (TS28, knock-in reporter) PMID:24194600
- Gstm2 (glutathione S-transferase, mu 2): (TS22, RNA in situ) PMID:14681479
- Kdm1b: (TS22, RNA in situ) PMID:14681479
- App: (TS22, RNA in situ) PMID:14681479
- Tac1: (TS22, immunohistochemistry) PMID:10803593; (TS22, RNA in situ) PMID:14975719; 10 more
- Ebf3: (TS22, RNA in situ) PMID:9389446
- Sqstm1: (TS28, RT-PCR); (TS21, RNA in situ) PMID:15618518
- Prmt6: (TS27, RNA in situ) PMID:16033648; (TS21, RNA in situ) PMID:16033648; 1 more
- Syt4: (TS22, RNA in situ) PMID:14681479
- Suv39h1: (TS22, RNA in situ) PMID:14681479
- Hk2: (TS22, RNA in situ) PMID:14681479
- Nr2c2: (TS24, RNA in situ) PMID:9694834; (TS24, RNA in situ) PMID:9006963; 3 more
- Gsta13: (TS22, RNA in situ) PMID:14681479
- Ndufa2: (TS22, RNA in situ) PMID:14681479
- Entpd1 (ectonucleoside triphosphate diphosphohydrolase 1): (TS22, RNA in situ) PMID:14681479
- Pon2: (TS28, RT-PCR); (TS28, knock-in reporter) PMID:24194600
- Per2: (TS21, RNA in situ) PMID:15618518; (TS22, RNA in situ) PMID:14681479
- Mafk: (TS27, RNA in situ) PMID:15618518
- Foxo1 (forkhead box O1): (TS28, immunohistochemistry) PMID:28213137; (TS28, knock-in reporter) PMID:24194600; 5 more
- Hmbs: (TS28, knock-in reporter) PMID:24194600; (TS22, RNA in situ) PMID:14681479
- Sdhb: (TS22, RNA in situ) PMID:14681479
- Fads1: (TS22, RNA in situ) PMID:14681479
- Thada: (TS28, knock-in reporter) PMID:24194600
- Zfp334: (TS28, knock-in reporter) PMID:24194600
- Rbm10: (TS21, RNA in situ) PMID:16033648; (TS27, RNA in situ) PMID:16033648
- Ago4: (TS21, RNA in situ) PMID:16033648; (TS27, RNA in situ) PMID:16033648
- Rspo1: (TS28, RNA in situ) PMID:37651925
- Csad: (TS21, RNA in situ) PMID:16033648
- Rora: (TS28, RT-PCR)
- Cck: (TS28, RT-PCR)
- Naa50: (TS22, RNA in situ) PMID:14681479
- Cited4: (TS21, RNA in situ) PMID:15618518
- Sart1: (TS28, knock-in reporter) PMID:24194600
- Arhgef7: (TS24, RNA in situ) PMID:12799088
- Rn7sk: (TS21, RNA in situ) PMID:16033648; (TS27, RNA in situ) PMID:16033648
- Ca2: (TS22, RNA in situ) PMID:14681479
- Aggf1: (TS27, RNA in situ) PMID:16033648
- Nr2f6: (TS22, RNA in situ) PMID:14681479; (TS21, RNA in situ) PMID:15618518
- Apbb2: (TS23, RNA in situ) PMID:21267068
- Mir137 (microRNA 137): (TS27, RNA in situ) PMID:30578296; (TS20, RNA in situ) PMID:30578296
- Nup88: (TS27, RNA in situ) PMID:16033648; (TS21, RNA in situ) PMID:16033648
- Ptpn11: (TS28, RT-PCR)
- Pdgfra (platelet derived growth factor receptor, alpha polypeptide): (TS22, RNA in situ) PMID:12837627; (TS22, RNA in situ) PMID:14681479
- Slc46a3: (TS28, knock-in reporter) PMID:24194600
- Grid1: (TS23, RNA in situ) PMID:21267068; (TS28, RT-PCR); 1 more
- Hdac2: (TS21, RNA in situ) PMID:15618518; (TS27, RNA in situ) PMID:15618518
- Cd22: (TS28, RT-PCR)
- Lmo2: (TS22, RNA in situ) PMID:14681479; (TS22, RNA in situ) PMID:34321999
- Dst (dystonin): (TS28, knock-in reporter) PMID:24194600
- Adat1: (TS22, RNA in situ) PMID:14681479
- Zfp358: (TS21, RNA in situ) PMID:15618518; (TS22, RNA in situ) PMID:14681479
- Pag1: (TS27, RNA in situ) PMID:21915273
- Med14 (mediator complex subunit 14): (TS22, RNA in situ) PMID:14681479
- Cerk: (TS22, RNA in situ) PMID:14681479
- Leprotl1: (TS28, knock-in reporter) PMID:24194600
- Iars2: (TS22, RNA in situ) PMID:14681479
- Raly: (TS27, RNA in situ) PMID:16033648; (TS21, RNA in situ) PMID:16033648
- E2f6: (TS22, RNA in situ) PMID:14681479
- Ube2k: (TS22, RNA in situ) PMID:14681479
- Atg13: (TS28, knock-in reporter) PMID:24194600
- Polr1g: (TS28, knock-in reporter) PMID:24194600
- Hrk: (TS28, RNA in situ) PMID:9555074
- Evx2: (TS21, RNA in situ) PMID:15618518
- Ascc2: (TS28, knock-in reporter) PMID:24194600
- B3gnt5: (TS22, RNA in situ) PMID:14681479
- Fyn: (TS22, RNA in situ) PMID:14681479
- Vamp2: (TS22, RNA in situ) PMID:14681479
- Gtf3c2: (TS22, RNA in situ) PMID:14681479
- Pde3b: (TS22, RNA in situ) PMID:14681479
- Psd3: (TS28, RNA in situ) PMID:16707115
- Mdk (midkine): (TS22, RNA in situ) PMID:14681479
- Dusp1: (TS22, RNA in situ) PMID:14681479
- Arhgef10: (TS28, knock-in reporter) PMID:24194600
- Galnt17: (TS22, RNA in situ) PMID:14681479
- Son: (TS21, RNA in situ) PMID:16033648; (TS27, RNA in situ) PMID:16033648; 1 more
- Spen: (TS21, RNA in situ) PMID:16033648; (TS27, RNA in situ) PMID:16033648
- Ube4b: (TS22, RNA in situ) PMID:14681479
- Ikzf2: (TS26, immunohistochemistry) PMID:31712124; (TS28, immunohistochemistry) PMID:31712124; 3 more
- Col18a1: (TS28, knock-in reporter) PMID:24194600; (TS22, RNA in situ) PMID:14681479
- Cdh11: (TS22, RNA in situ) PMID:8853994; (TS22, RNA in situ) PMID:14681479
- Ift172: (TS28, knock-in reporter) PMID:24194600
- Wdr1: (TS28, knock-in reporter) PMID:24194600
- Trmt1l: (TS28, knock-in reporter) PMID:17198746
- Ppp2ca: (TS22, RNA in situ) PMID:14681479
- Ntm: (TS22, RNA in situ) PMID:14681479
- Bag3: (TS28, knock-in reporter) PMID:24194600
- Sox5: (TS21, RNA in situ) PMID:15618518; (TS28, RT-PCR); 1 more
- Idh3g: (TS22, RNA in situ) PMID:14681479
- Kif4: (TS22, RNA in situ) PMID:14681479
- Gosr2: (TS28, knock-in reporter) PMID:24194600
- Galnt7: (TS22, RNA in situ) PMID:14681479
- Rfc1: (TS27, RNA in situ) PMID:15618518; (TS21, RNA in situ) PMID:15618518
- Mansc1: (TS22, RNA in situ) PMID:14681479
- Rbl2: (TS28, knock-in reporter) PMID:24194600
- Ptgds: (TS22, RNA in situ) PMID:14681479
- Mex3b: (TS28, knock-in reporter) PMID:24194600
- Serf2 (small EDRK-rich factor 2): (TS28, knock-in reporter) PMID:24194600
- Sh3gl2 (SH3-domain GRB2-like 2): (TS28, RNA in situ) PMID:10816441
- Dlx1: (TS27, RNA in situ) PMID:15618518; (TS20, RNA in situ) PMID:1346742; 6 more
- Rev3l: (TS28, knock-in reporter) PMID:24194600
- Prdx1: (TS22, RNA in situ) PMID:14681479
- Stim2: (TS28, knock-in reporter) PMID:24194600
- Ghrh: (TS28, RT-PCR)
- Hecw1: (TS22, RNA in situ) PMID:14681479
- Ckm: (TS22, RNA in situ) PMID:14681479
- Tlx2: (TS22, RNA in situ) PMID:14681479
- Csmd3: (TS28, RNA in situ) PMID:21862448
- Tubb2b: (TS28, RT-PCR) PMID:20466094
- Xpnpep3: (TS28, knock-in reporter) PMID:24194600
- Khdrbs2: (TS27, RNA in situ) PMID:16033648; (TS21, RNA in situ) PMID:16033648
- Ppfia1: (TS28, western) PMID:21618221; (TS28, immunohistochemistry) PMID:21618221
- Sf1: (TS21, RNA in situ) PMID:15618518; (TS21, RNA in situ) PMID:16033648; 1 more
- Mad2l1: (TS21, RNA in situ) PMID:15618518
- Ndufs1 (NADH:ubiquinone oxidoreductase core subunit S1): (TS22, RNA in situ) PMID:14681479
- Scd2: (TS22, RNA in situ) PMID:14681479
- Mecp2: (TS28, western) PMID:18701457; (TS22, RNA in situ) PMID:15780747; 2 more
- Ptprz1 (protein tyrosine phosphatase receptor type Z, polypeptide 1): (TS21, RNA in situ) PMID:15890332
- Cdkn1c: (TS22, RNA in situ) PMID:14681479
- Cep295nl: (TS28, RT-PCR) PMID:16985004
- Zfp580: (TS28, knock-in reporter) PMID:24194600
- Glrx2: (TS22, RNA in situ) PMID:14681479
- Cyp26b1: (TS24, RNA in situ) PMID:11744378; (TS22, RNA in situ) PMID:11744378; 1 more
- Nsun7: (TS28, knock-in reporter) PMID:24194600
- Frk: (TS28, RT-PCR)
- Srm: (TS22, RNA in situ) PMID:14681479
- Tph1: (TS28, RT-PCR) PMID:19181488
- Foxb2: (TS22, RNA in situ) PMID:14681479
- Hip1r: (TS21, RNA in situ) PMID:24712472
- Fitm2: (TS28, knock-in reporter) PMID:24194600
- Rbm39: (TS27, RNA in situ) PMID:16033648; (TS21, RNA in situ) PMID:16033648
- Sertad4b: (TS28, knock-in reporter) PMID:24194600; (TS22, RNA in situ) PMID:14681479
- Ccn1: (TS22, RNA in situ) PMID:14681479
- Pitpnm2: (TS28, RNA in situ) PMID:12562526
- Klhdc7a: (TS28, knock-in reporter) PMID:24194600
- Rgp1: (TS28, knock-in reporter) PMID:24194600
- Pon3: (TS28, RT-PCR)
- Dusp18 (dual specificity phosphatase 18): (TS22, RNA in situ) PMID:34321999
- Syt1: (TS22, RNA in situ) PMID:14681479
- Drd4: (TS28, RT-PCR)
- Slc4a10: (TS28, knock-in reporter) PMID:24194600
- P4hb: (TS22, RNA in situ) PMID:14681479
- Mif: (TS22, RNA in situ) PMID:14681479
- Slc25a27: (TS23, RNA in situ) PMID:21267068
- Tex2: (TS28, knock-in reporter) PMID:24194600
- Wnt3: (TS28, RT-PCR)
- Rin3: (TS28, knock-in reporter) PMID:24194600
- Atic: (TS22, RNA in situ) PMID:14681479
- Kcnj2: (TS28, RT-PCR)
- Vps37d (vacuolar protein sorting 37D): (TS28, knock-in reporter) PMID:24194600
- Msmo1: (TS22, RNA in situ) PMID:14681479
- Ebf2: (TS22, RNA in situ) PMID:9389446
- Slc5a7 (solute carrier family 5 (choline transporter), member 7): (TS26, RT-PCR) PMID:15885806; (TS22, RT-PCR) PMID:15885806; 6 more
- Taldo1: (TS22, RNA in situ) PMID:14681479
- Comt: (TS28, immunohistochemistry) PMID:14614146; (TS22, RNA in situ) PMID:14681479; 1 more
- Map2k6: (TS28, RT-PCR); (TS22, RNA in situ) PMID:14681479
- Fgf13: (TS22, RNA in situ) PMID:14681479
- Angpt1: (TS22, RNA in situ) PMID:34321999
- Grm1: (TS22, RNA in situ) PMID:14681479; (TS22, RNA in situ) PMID:17953485
- Timm22 (translocase of inner mitochondrial membrane 22): (TS28, knock-in reporter) PMID:24194600
- Pou2af1: (TS28, RT-PCR)
- Mmgt2: (TS28, knock-in reporter) PMID:24194600
- Sox3: (TS22, RNA in situ) PMID:14681479
- Por: (TS22, RNA in situ) PMID:14681479
- Hspa4l: (TS28, RT-PCR)
- Zbtb43 (zinc finger and BTB domain containing 43): (TS28, knock-in reporter) PMID:24194600
- Btbd8: (TS28, western) PMID:29262337; (TS28, RT-PCR) PMID:29262337
- Gsto2: (TS22, RNA in situ) PMID:14681479
- Fktn: (TS28, immunohistochemistry) PMID:15351499
- Atp1b1: (TS22, RNA in situ) PMID:14681479; (TS23, RNA in situ) PMID:21267068
- Bcat1: (TS27, RNA in situ) PMID:17150414; (TS22, RNA in situ) PMID:14681479; 1 more
- Cbfa2t2: (TS22, RNA in situ) PMID:14681479
- Bcat2: (TS22, RNA in situ) PMID:14681479
- Axin2: (TS28, knock-in reporter) PMID:24194600
- Eif1ad: (TS28, knock-in reporter) PMID:24194600
- Nol4l: (TS28, knock-in reporter) PMID:24194600
- Prdx6b (peroxiredoxin 6B): (TS22, RNA in situ) PMID:14681479
- Dstn: (TS28, western) PMID:17875668
- Ascc1: (TS21, RNA in situ) PMID:16033648; (TS27, RNA in situ) PMID:16033648
- Tead3: (TS21, RNA in situ) PMID:15618518
- Adad2: (TS21, RNA in situ) PMID:16033648
- Gapdh: (TS22, RNA in situ) PMID:14681479
- Atp5pb (ATP synthase peripheral stalk-membrane subunit b): (TS28, western) PMID:31704785
- Stag3: (TS28, knock-in reporter) PMID:24194600
- Ido1: (TS25, RT-PCR) PMID:23786539; (TS28, RT-PCR) PMID:23786539
- Adipor2: (TS28, knock-in reporter) PMID:24194600
- Slc39a3 (solute carrier family 39 (zinc transporter), member 3): (TS22, RNA in situ) PMID:14681479; (TS23, RNA in situ) PMID:21267068
- Rfx7: (TS28, knock-in reporter) PMID:24194600; (TS22, RNA in situ) PMID:14681479
- Fabp7: (TS21, RNA in situ) PMID:7956838; (TS21, RNA in situ) PMID:15890332; 1 more
- Hgf: (TS28, RT-PCR); (TS22, RNA in situ) PMID:14681479
- Zfp207: (TS28, knock-in reporter) PMID:24194600; (TS21, RNA in situ) PMID:15618518
- Wnt7b: (TS22, RNA in situ) PMID:14681479; (TS22, RNA in situ) PMID:17953485; 1 more
- B4galt6: (TS22, RNA in situ) PMID:14681479
- Prrx1: (TS21, RNA in situ) PMID:15618518; (TS22, RNA in situ) PMID:14681479
- Invs: (TS23, RNA in situ) PMID:21267068
- Calm1: (TS22, RNA in situ) PMID:14681479
- Plk1: (TS28, immunohistochemistry) PMID:36067731; (TS22, RNA in situ) PMID:14681479
- Preb: (TS27, RNA in situ) PMID:15618518; (TS21, RNA in situ) PMID:15618518
- Phf10: (TS27, RNA in situ) PMID:15618518
- Mdh2: (TS22, RNA in situ) PMID:14681479
- Wasf1: (TS28, RT-PCR) PMID:12716942; (TS28, RNA in situ) PMID:16723544; 2 more
- Sybu: (TS23, RNA in situ) PMID:21267068
- Tsc22d4: (TS20, RNA in situ) PMID:11707329; (TS21, RNA in situ) PMID:15618518; 1 more
- Ap4e1: (TS28, knock-in reporter) PMID:24194600
- Adora2b: (TS28, RT-PCR)
- Ptprm: (TS22, RNA in situ) PMID:9510027; (TS22, RNA in situ) PMID:14681479; 2 more
- Pi4k2a: (TS28, knock-in reporter) PMID:19581584; (TS22, RNA in situ) PMID:14681479
- Elmo3 (engulfment and cell motility 3): (TS25, RNA in situ) PMID:31521773; (TS28, RNA in situ) PMID:31521773
- Ipo8: (TS28, knock-in reporter) PMID:24194600
- Efna5: (TS27, immunohistochemistry) PMID:20738842; (TS27, immunohistochemistry) PMID:19576892; 13 more
- Hmox1: (TS20, immunohistochemistry) PMID:37480265
- Myt1l: (TS21, RNA in situ) PMID:15618518
- Abl1: (TS22, RNA in situ) PMID:14681479
- Slc26a2 (solute carrier family 26 (sulfate transporter), member 2): (TS28, RT-PCR)
- H2-D1 (histocompatibility 2, D region locus 1): (TS28, RT-PCR)
- Ccdc28a: (TS28, knock-in reporter) PMID:24194600
- Grin2a (glutamate receptor, ionotropic, NMDA2A (epsilon 1)): (TS28, RT-PCR)
- Rsad1: (TS28, knock-in reporter) PMID:24194600
- Cd247: (TS28, RT-PCR)
- Adamts5: (TS22, RNA in situ) PMID:14681479
- Rnf13: (TS28, knock-in reporter) PMID:24194600
- Slc35h1: (TS28, knock-in reporter) PMID:24194600
- Gfpt1: (TS28, knock-in reporter) PMID:24194600
- Dbh: (TS28, RT-PCR) PMID:26402067
- Igf2: (TS28, RT-PCR); (TS22, RNA in situ) PMID:14681479
- Hectd2: (TS28, knock-in reporter) PMID:24194600
- Ulk2: (TS22, RNA in situ) PMID:14681479
- Robo1: (TS21, RNA in situ) PMID:21435555; (TS23, RNA in situ) PMID:32561725; 3 more
- Mesp1: (TS27, RNA in situ) PMID:15618518
- Sptbn2: (TS28, knock-in reporter) PMID:24194600
- Sdha: (TS28, knock-in reporter) PMID:24194600; (TS22, RNA in situ) PMID:14681479
- Cyp19a1: (TS25, RT-PCR) PMID:9838103; (TS28, RT-PCR) PMID:9838103; 2 more
- Trim25: (TS22, RNA in situ) PMID:14681479
- Dnmt3l: (TS22, RNA in situ) PMID:14681479
- Casp2: (TS28, RT-PCR)
- Dnajb9: (TS22, RNA in situ) PMID:14681479
- Zcchc4: (TS27, RNA in situ) PMID:16033648; (TS21, RNA in situ) PMID:16033648
- Parp16: (TS28, knock-in reporter) PMID:24194600
- Gli1: (TS23, RNA in situ) PMID:11748155; (TS21, RNA in situ) PMID:15618518; 1 more
- Tnks2: (TS28, knock-in reporter) PMID:24194600
- Hoxa7: (TS21, RNA in situ) PMID:15618518; (TS27, RNA in situ) PMID:15618518
- Dhx16 (DEAH-box helicase 16): (TS28, knock-in reporter) PMID:24194600
- Bicc1: (TS21, RNA in situ) PMID:16033648; (TS27, RNA in situ) PMID:16033648
- Zfp668: (TS27, RNA in situ) PMID:15618518
- Prkca: (TS22, RNA in situ) PMID:14681479; (TS28, RT-PCR)
- Acsl3: (TS22, RNA in situ) PMID:14681479
- Slc75a1: (TS28, knock-in reporter) PMID:24194600
- Piwil2: (TS27, RNA in situ) PMID:16033648; (TS21, RNA in situ) PMID:16033648
- Slc20a1: (TS22, RNA in situ) PMID:14681479
- Arl15: (TS28, knock-in reporter) PMID:24194600
- Hira: (TS28, immunohistochemistry) PMID:14614146
- Rbm15b: (TS21, RNA in situ) PMID:16033648
- Nbr1: (TS28, knock-in reporter) PMID:24194600
- Pik3c2b: (TS22, RNA in situ) PMID:14681479
- Cd40lg: (TS27, western) PMID:33917019; (TS28, western) PMID:33917019; 2 more
- Gabpa: (TS27, RNA in situ) PMID:15618518; (TS22, RNA in situ) PMID:14681479; 1 more
- Gjc2: (TS28, northern) PMID:11501764
- Adcy8: (TS22, RNA in situ) PMID:14681479; (TS22, RNA in situ) PMID:17953485
- Aurkaip1: (TS22, RNA in situ) PMID:14681479
- Pfkfb4: (TS22, RNA in situ) PMID:14681479
- Lamc1: (TS22, RNA in situ) PMID:14681479
- Ncbp3: (TS28, knock-in reporter) PMID:24194600
- Pim1 (Pim1, proto-oncogene, serine/threonine kinase): (TS25, RNA in situ) PMID:10713710
- Tcf7: (TS27, RNA in situ) PMID:15618518; (TS22, RNA in situ) PMID:14681479; 1 more
- Rnf19a: (TS27, RNA in situ) PMID:15618518
- Tle5: (TS23, RNA in situ) PMID:21267068
- Kcnj4: (TS28, RT-PCR)
- Adora2a: (TS23, RNA in situ) PMID:32561725; (TS28, RT-PCR)
- Gba2: (TS23, RNA in situ) PMID:21267068
- Pdzd8: (TS28, knock-in reporter) PMID:24194600
- Hnrnpd (heterogeneous nuclear ribonucleoprotein D): (TS21, RNA in situ) PMID:16033648
- Spred2: (TS21, knock-in reporter) PMID:20882678; (TS20, knock-in reporter) PMID:20882678
- Slc22a4: (TS23, RNA in situ) PMID:21267068
- Slc16a1: (TS22, RNA in situ) PMID:14681479
- Rab23: (TS28, knock-in reporter) PMID:24194600
- Dio3: (TS28, northern) PMID:25232934
- Clgn: (TS28, RT-PCR)
- Unc5a: (TS24, RNA in situ) PMID:23457482
- Fgf22: (TS28, knock-in reporter) PMID:24194600
- Sptlc2: (TS22, RNA in situ) PMID:14681479
- Phkg2: (TS28, knock-in reporter) PMID:24194600
- Cdh9: (TS22, RNA in situ) PMID:14681479; (TS23, RNA in situ) PMID:21267068
- Plekha3: (TS28, knock-in reporter) PMID:24194600
- Setd5: (TS22, RNA in situ) PMID:14681479
- Zgpat: (TS23, RNA in situ) PMID:21267068
- Rbmxl2: (TS21, RNA in situ) PMID:16033648
- Arhgap33: (TS28, knock-in reporter) PMID:24194600; (TS28, RNA in situ) PMID:16777849
- Brca1: (TS28, RT-PCR); (TS22, RNA in situ) PMID:14681479
- U2surp: (TS21, RNA in situ) PMID:16033648; (TS27, RNA in situ) PMID:16033648
- Lepr: (TS28, RT-PCR)
- Ap1g1 (adaptor protein complex AP-1, gamma 1 subunit): (TS28, knock-in reporter) PMID:24194600
- Prkd3: (TS22, RNA in situ) PMID:14681479; (TS22, RNA in situ) PMID:16377259
- Bnip3l: (TS22, RNA in situ) PMID:14681479
- Mea1: (TS28, RT-PCR)
- Sem1 (SEM1, 26S proteasome complex subunit): (TS22, RNA in situ) PMID:14681479; (TS28, RT-PCR)
- Npas1: (TS21, RNA in situ) PMID:15618518
- Dab1: (TS22, RNA in situ) PMID:14681479
- Zcchc10: (TS27, RNA in situ) PMID:16033648; (TS21, RNA in situ) PMID:16033648
- Ap3s2: (TS28, knock-in reporter) PMID:24194600
- Sema3a: (TS23, RNA in situ) PMID:32561725; (TS23, RNA in situ) PMID:19030180; 5 more
- Rexo4: (TS28, knock-in reporter) PMID:24194600
- Agpat1: (TS28, knock-in reporter) PMID:24194600
- Acot1: (TS22, RNA in situ) PMID:14681479
- Rab3ip: (TS28, knock-in reporter) PMID:24194600
- Gabarapl2: (TS28, knock-in reporter) PMID:24194600
- Src: (TS28, RT-PCR)
- Ldb3: (TS22, RNA in situ) PMID:14681479
- Sqle: (TS28, RT-PCR)
- Tuba1a: (TS28, RT-PCR) PMID:20466094
- Farsb (phenylalanyl-tRNA synthetase, beta subunit): (TS22, RNA in situ) PMID:14681479
- Tle1: (TS22, RNA in situ) PMID:14681479; (TS22, RNA in situ) PMID:8645603
- Kdm5c: (TS27, RT-PCR) PMID:31691806
- Htr7: (TS28, RT-PCR)
- Sat1: (TS22, RNA in situ) PMID:14681479
- Prmt8 (protein arginine N-methyltransferase 8): (TS21, RNA in situ) PMID:16033648; (TS27, RNA in situ) PMID:16033648
- Srsf1: (TS21, RNA in situ) PMID:16033648
- Cd55 (CD55 molecule, decay accelerating factor for complement): (TS28, knock-in reporter) PMID:24194600; (TS28, RT-PCR)
- Csnk2b: (TS23, RNA in situ) PMID:21267068
- Rbmy: (TS27, RNA in situ) PMID:16033648; (TS21, RNA in situ) PMID:16033648
- Oaz1 (ornithine decarboxylase antizyme 1): (TS28, RT-PCR)
- Plxnd1: (TS24, RNA in situ) PMID:12412018; (TS22, RNA in situ) PMID:12412018; 2 more
- Camk1g (calcium/calmodulin-dependent protein kinase I gamma): (TS27, RNA in situ) PMID:17056143; (TS28, RNA in situ) PMID:17056143; 1 more
- Lcat: (TS22, RNA in situ) PMID:14681479
- Klk6: (TS28, immunohistochemistry) PMID:11950511
- Acvr2a: (TS20, RNA in situ) PMID:7821227; (TS21, RNA in situ) PMID:7821227
- Ahcyl1: (TS22, RNA in situ) PMID:14681479
- Mapkbp1: (TS28, knock-in reporter) PMID:24194600
- Zfp462: (TS26, RNA in situ) PMID:17207666; (TS24, RNA in situ) PMID:17207666
- Cdh12: (TS28, western) PMID:9122206
- Tpcn1: (TS28, knock-in reporter) PMID:24194600
- Trib2 (tribbles pseudokinase 2): (TS28, knock-in reporter) PMID:24194600
- Tnfrsf8: (TS28, RT-PCR)
- Csnk2a2 (casein kinase 2, alpha prime polypeptide): (TS22, RNA in situ) PMID:14681479; (TS23, RNA in situ) PMID:21267068
- Sox11: (TS22, RNA in situ) PMID:14681479
- Mtch2: (TS28, knock-in reporter) PMID:24194600
- Scarb1 (scavenger receptor class B, member 1): (TS28, knock-in reporter) PMID:24194600
- Pcsk1: (TS22, RNA in situ) PMID:14681479
- Svop: (TS22, RNA in situ) PMID:14681479
- Ndufa12: (TS22, RNA in situ) PMID:14681479
- Slc35d1: (TS28, knock-in reporter) PMID:24194600
- 4933427D14Rik: (TS28, knock-in reporter) PMID:24194600
- Ddx19a (DEAD box helicase 19a): (TS27, RNA in situ) PMID:16033648; (TS21, RNA in situ) PMID:16033648
- Atp6v1d: (TS22, RNA in situ) PMID:14681479
- Kyat1: (TS22, RNA in situ) PMID:14681479; (TS28, knock-in reporter) PMID:24194600
- St3gal1: (TS22, RNA in situ) PMID:14681479
- Pygb: (TS22, RNA in situ) PMID:14681479
- Chrna4: (TS22, RNA in situ) PMID:17953485; (TS22, RNA in situ) PMID:14681479
- Sema3c: (TS22, RNA in situ) PMID:14681479
- Htr5a: (TS28, RT-PCR)
- Pip5k1a: (TS22, RNA in situ) PMID:14681479
- Tub: (TS21, RNA in situ) PMID:9700199; (TS22, RNA in situ) PMID:9700199
- Hspa1l: (TS28, RT-PCR)
- Gtf2e1: (TS22, RNA in situ) PMID:14681479
- Calb2: (TS28, RT-PCR); (TS26, immunohistochemistry) PMID:23684982; 1 more
- Stx1a: (TS28, knock-in reporter) PMID:24194600
- Atg3: (TS28, knock-in reporter) PMID:24194600
- Pold2: (TS28, knock-in reporter) PMID:24194600
- Cdkl5: (TS28, immunohistochemistry) PMID:18701457; (TS28, western) PMID:18701457
- Tle3: (TS22, RNA in situ) PMID:14681479; (TS22, RNA in situ) PMID:8645603
- Ift43 (intraflagellar transport 43): (TS28, knock-in reporter) PMID:24194600
- Gpr137b: (TS28, knock-in reporter) PMID:24194600
- Xrcc1: (TS28, RT-PCR)
- Olig1: (TS27, RNA in situ) PMID:15618518
- Prkg1: (TS28, knock-in reporter) PMID:24194600
- Mrpl51: (TS28, knock-in reporter) PMID:24194600
- Fastkd5: (TS28, knock-in reporter) PMID:24194600
- Art1: (TS22, RNA in situ) PMID:14681479
- Camta2: (TS23, RNA in situ) PMID:21267068
- Pkib: (TS28, RT-PCR)
- Elavl3: (TS27, RNA in situ) PMID:16033648; (TS21, RNA in situ) PMID:16033648
- Nek10: (TS28, knock-in reporter) PMID:24194600
- Dazl: (TS27, RNA in situ) PMID:16033648; (TS21, RNA in situ) PMID:16033648
- Katnb1: (TS28, knock-in reporter) PMID:24194600
- Klf16: (TS20, RNA in situ) PMID:11744383
- Rnf31: (TS25, RNA in situ) PMID:14678832
- Sirt4: (TS28, knock-in reporter) PMID:24194600
- Slc19a1: (TS22, RNA in situ) PMID:14681479
- Mfng: (TS22, RNA in situ) PMID:14681479
- Coxfa4: (TS22, RNA in situ) PMID:14681479
- Yars1: (TS22, RNA in situ) PMID:14681479
- Polr2b: (TS22, RNA in situ) PMID:14681479
- Ada: (TS28, RT-PCR)
- Pknox1: (TS21, RNA in situ) PMID:15618518
- Asb4: (TS22, RNA in situ) PMID:14681479
- Smarcc1: (TS21, RNA in situ) PMID:15618518; (TS27, RNA in situ) PMID:15618518
- Rec8: (TS22, RNA in situ) PMID:14681479
- Hccs: (TS28, RT-PCR)
- Ndufb8: (TS22, RNA in situ) PMID:14681479
- Atp6v0d1: (TS28, RT-PCR)
- Acsbg1: (TS22, RNA in situ) PMID:14681479
- Pon1: (TS28, RT-PCR)
- Rpe: (TS22, RNA in situ) PMID:14681479
- Epm2a (epilepsy, progressive myoclonic epilepsy, type 2 gene alpha): (TS28, RNA in situ) PMID:11355878
- Zfp830: (TS28, knock-in reporter) PMID:24194600
- Hoxb6: (TS27, RNA in situ) PMID:15618518
- Vps72: (TS27, RNA in situ) PMID:15618518; (TS21, RNA in situ) PMID:15618518
- Dppa1 (developmental pluripotency associated 1): (TS28, knock-in reporter) PMID:24194600
- Lss: (TS22, RNA in situ) PMID:14681479
- Sdc4: (TS28, knock-in reporter) PMID:24194600
- Mrpl22: (TS28, knock-in reporter) PMID:24194600
- Itgb5 (integrin beta 5): (TS28, RT-PCR)
- Dck: (TS22, RNA in situ) PMID:14681479
- Kdm5b: (TS21, RNA in situ) PMID:15618518
- Meg3: (TS24, RNA in situ) PMID:16356785
- Abitram: (TS28, knock-in reporter) PMID:24194600
- Recql4: (TS22, RNA in situ) PMID:14681479
- Btbd3: (TS28, knock-in reporter) PMID:24194600
- Lars1: (TS22, RNA in situ) PMID:14681479
- Ddah2: (TS22, RNA in situ) PMID:14681479
- Dicer1: (TS28, knock-in reporter) PMID:24194600
- Runx1t1: (TS22, RNA in situ) PMID:14681479
- Hemgn: (TS28, knock-in reporter) PMID:24194600
- Fabp6: (TS28, RT-PCR)
- Ephb4: (TS28, RT-PCR)
- Nr4a2: (TS28, RT-PCR) PMID:18784308; (TS22, RNA in situ) PMID:14681479; 1 more
- Ncoa6: (TS22, RNA in situ) PMID:14681479
- Jtb: (TS28, knock-in reporter) PMID:24194600
- Grm3 (glutamate receptor, metabotropic 3): (TS28, knock-in reporter) PMID:24194600; (TS22, RNA in situ) PMID:14681479; 1 more
- Tulp3: (TS28, knock-in reporter) PMID:24194600
- Ocln: (TS28, RT-PCR); (TS22, RNA in situ) PMID:14681479
- Gria1: (TS22, RNA in situ) PMID:14681479; (TS22, RNA in situ) PMID:17953485; 1 more
- Psph: (TS22, RNA in situ) PMID:14681479
- Plxna2: (TS22, RNA in situ) PMID:15661641
- Hapln1: (TS28, knock-in reporter) PMID:24194600
- Sema6c: (TS24, RNA in situ) PMID:17029982; (TS21, RNA in situ) PMID:12110693; 2 more
- Myl4: (TS28, RT-PCR)
- Bltp1: (TS28, knock-in reporter) PMID:24194600
- Rbmxl1 (RNA binding motif protein, X-linked like-1): (TS21, RNA in situ) PMID:16033648; (TS27, RNA in situ) PMID:16033648
- Fosb: (TS27, RNA in situ) PMID:15618518; (TS28, western) PMID:14741752; 1 more
- Lrrfip1: (TS28, knock-in reporter) PMID:24194600
- Trappc2b: (TS28, knock-in reporter) PMID:24194600
- Nars1: (TS22, RNA in situ) PMID:14681479
- Cabp1 (calcium binding protein 1): (TS28, knock-in reporter) PMID:24194600
- Whrn: (TS20, RNA in situ) PMID:16434480; (TS22, RNA in situ) PMID:16434480
- Tiprl: (TS28, knock-in reporter) PMID:24194600
- Tmtc3 (transmembrane and tetratricopeptide repeat containing 3): (TS28, knock-in reporter) PMID:24194600
- Trac: (TS28, RT-PCR)
- Msto1: (TS22, RNA in situ) PMID:14681479
- Ccr5: (TS28, RT-PCR)
- Map2k3: (TS22, RNA in situ) PMID:14681479
- Gins4: (TS28, knock-in reporter) PMID:24194600
- Pola2: (TS22, RNA in situ) PMID:14681479
- Fmc1: (TS28, knock-in reporter) PMID:24194600
- Dcx: (TS25, immunohistochemistry) PMID:18231966
- Etfa: (TS22, RNA in situ) PMID:14681479
- Entpd3: (TS22, RNA in situ) PMID:14681479
- Mllt3: (TS28, knock-in reporter) PMID:24194600
- Tspan9: (TS23, RNA in situ) PMID:21267068
- Yars2: (TS22, RNA in situ) PMID:14681479
- 2010015M23Rik: (TS21, RNA in situ) PMID:16033648; (TS27, RNA in situ) PMID:16033648
- Ppox: (TS22, RNA in situ) PMID:14681479; (TS28, RT-PCR)
- Fxr1: (TS21, RNA in situ) PMID:16033648; (TS27, RNA in situ) PMID:16033648
- Bmpr1a: (TS22, RNA in situ) PMID:14681479
- Rax: (TS21, RNA in situ) PMID:15618518
- Plxna1: (TS22, RNA in situ) PMID:15661641
- Dnajc9: (TS28, knock-in reporter) PMID:24194600
- Kpnb1: (TS25, immunohistochemistry) PMID:23605716; (TS27, immunohistochemistry) PMID:23605716
- Oprl1: (TS28, RT-PCR)
- Gstm5: (TS22, RNA in situ) PMID:14681479
- Gucy1a1: (TS23, RNA in situ) PMID:19030180; (TS22, RNA in situ) PMID:14681479
- St14: (TS28, RT-PCR) PMID:20152175
- Prdx2: (TS28, RT-PCR)
- Esr1 (estrogen receptor 1 (alpha)): (TS25, RT-PCR) PMID:10624800; (TS21, RNA in situ) PMID:15618518; 5 more
- Slc29a4: (TS28, RNA in situ) PMID:17408864; (TS28, RT-PCR) PMID:17408864; 2 more
- Kif11: (TS22, RNA in situ) PMID:14681479
- Prss8 (serine protease 8 (prostasin)): (TS28, RT-PCR) PMID:20152175; (TS28, knock-in reporter) PMID:24194600
- Timp2: (TS28, RT-PCR) PMID:16985004
- Lmnb1 (lamin B1): (TS26, immunohistochemistry) PMID:38981622; (TS28, RT-PCR)
- Tmem50b: (TS22, RNA in situ) PMID:14681479
- Foxo4: (TS21, RNA in situ) PMID:15618518; (TS27, RNA in situ) PMID:15618518
- Tgs1: (TS27, RNA in situ) PMID:16033648; (TS21, RNA in situ) PMID:16033648
- Tspyl2 (TSPY-like 2): (TS28, western) PMID:21576927
- Hspg2: (TS28, RT-PCR)
- Stambp (STAM binding protein): (TS28, knock-in reporter) PMID:24194600
- Lrrc3: (TS22, RNA in situ) PMID:14681479
- Ephb1: (TS28, RNA in situ) PMID:7609620; (TS23, RNA in situ) PMID:7609620; 2 more
- Flywch2: (TS28, knock-in reporter) PMID:24194600
- Cpeb2: (TS21, RNA in situ) PMID:16033648
- Kat6a: (TS28, knock-in reporter) PMID:24646517
- Syt13: (TS22, RNA in situ) PMID:14681479
- Galnt18: (TS22, RNA in situ) PMID:14681479
- Ctps2: (TS22, RNA in situ) PMID:14681479
- Pde7b: (TS22, RNA in situ) PMID:14681479
- Nrbp2: (TS28, knock-in reporter) PMID:24194600
- Cr1l: (TS28, knock-in reporter) PMID:24194600; (TS28, RT-PCR)
- Htr2c: (TS28, RT-PCR)
- Polr3h: (TS22, RNA in situ) PMID:14681479
- Dpf1: (TS22, RNA in situ) PMID:14681479; (TS21, RNA in situ) PMID:15618518
- Gng7: (TS23, RNA in situ) PMID:21267068
- Gsto1: (TS22, RNA in situ) PMID:14681479
- Dnttip1: (TS28, knock-in reporter) PMID:24194600
- Kat6b (K(lysine) acetyltransferase 6B): (TS25, RNA in situ) PMID:10821753; (TS23, RNA in situ) PMID:10821753
- Sun2: (TS28, knock-in reporter) PMID:24194600
- Dpf3: (TS27, RNA in situ) PMID:15618518
- Fbxl20: (TS28, knock-in reporter) PMID:24194600
- Foxd3: (TS21, RNA in situ) PMID:15618518
- Ca15: (TS22, RNA in situ) PMID:14681479
- Stil: (TS22, RNA in situ) PMID:14681479
- Kdm8: (TS28, knock-in reporter) PMID:24194600
- Pde1c (phosphodiesterase 1C): (TS28, RT-PCR); (TS22, RNA in situ) PMID:17953485; 1 more
- Pkd1: (TS28, knock-in reporter) PMID:24194600
- Appl2: (TS23, RNA in situ) PMID:21267068
- Lrrtm1: (TS28, RNA in situ) PMID:12676565
- Nr3c1: (TS28, RT-PCR) PMID:30698747
- Lhx8: (TS27, RNA in situ) PMID:15618518; (TS28, RNA in situ) PMID:22435649; 5 more
- Atf2: (TS28, knock-in reporter) PMID:24194600
- Mafb: (TS21, RNA in situ) PMID:15618518
- Adcy3: (TS28, RNA in situ) PMID:16615126; (TS22, RNA in situ) PMID:14681479
- Cdx2: (TS28, RT-PCR)
- Aldh3a2: (TS22, RNA in situ) PMID:14681479
- Dclk2 (doublecortin-like kinase 2): (TS22, RNA in situ) PMID:14681479
- Parva: (TS22, RNA in situ) PMID:14681479
- Arx: (TS28, western) PMID:14992814; (TS28, RT-PCR) PMID:29659809; 6 more
- Fbxo30: (TS28, knock-in reporter) PMID:24194600
- Prmt3: (TS27, RNA in situ) PMID:16033648; (TS21, RNA in situ) PMID:16033648
- Nup62: (TS28, knock-in reporter) PMID:24194600
- Synrg: (TS28, knock-in reporter) PMID:24194600
- Pou5f2: (TS21, RNA in situ) PMID:15618518
- E2f3: (TS22, RNA in situ) PMID:14681479
- Atp5po: (TS28, knock-in reporter) PMID:24194600
- Gstp2: (TS22, RNA in situ) PMID:14681479
- Hsd17b10: (TS22, RNA in situ) PMID:14681479
- Qars1: (TS22, RNA in situ) PMID:14681479
- Ddx5: (TS22, RNA in situ) PMID:14681479
- Acad8: (TS22, RNA in situ) PMID:14681479
- Elk1: (TS22, RNA in situ) PMID:14681479
- Mag: (TS28, knock-in reporter) PMID:24194600; (TS28, RT-PCR)
